iModulon: PurR iModulon
Species: Streptococcus pyogenes
Database: iModulonDB, dataset modulome
Regulator: PurR
Category: Uncharacterized
Overlap with the known regulon: precision 53%, recall 82%
Method: independent component analysis of an RNA expression compendium
Expression variance explained: 1.05%

Member genes:
- purC (SP5448_00210): phosphoribosylaminoimidazole-succinocarboxamide synthase [Nucleotide transport and metabolism]
- purL (SP5448_00215): phosphoribosylformylglycinamidine synthase [Nucleotide transport and metabolism]
- purF (SP5448_00220): amidophosphoribosyltransferase [Nucleotide transport and metabolism]
- purM (SP5448_00225): phosphoribosylaminoimidazole synthetase [Nucleotide transport and metabolism]
- purN (SP5448_00230): phosphoribosylglycinamide formyltransferase [Nucleotide transport and metabolism]
- purH (SP5448_00235): IMP cyclohydrolase [Nucleotide transport and metabolism]
- purD (SP5448_00245): phosphoribosylamine--glycine ligase [Nucleotide transport and metabolism]
- purE (SP5448_00250): phosphoribosyl carboxyaminoimidazole mutase [Nucleotide transport and metabolism]
- purK (SP5448_00255): phosphoribosylaminoimidazole carboxylase [Nucleotide transport and metabolism]
- SP5448_00260: abortive infection protein [Function unknown]
- SP5448_01050: hypothetical protein [Function unknown]
- pbuO (SP5448_02150): guanine permease [Function unknown]
- oxlT (SP5448_03925): MFS transporter [Inorganic ion transport and metabolism]
- pbuX (SP5448_05305): xanthine permease [Nucleotide transport and metabolism]
- xpt (SP5448_05310): xanthine phosphoribosyltransferase [Nucleotide transport and metabolism]
- XK27_00340 (SP5448_06175): 5'-nucleotidase [Nucleotide transport and metabolism]
- lctO (SP5448_07805): lactate oxidase [Energy production and conversion]
